Organism: Homo sapiens
Source: Harmonizome dataset DGIdb Drug Targets 2026
Set type: drug
Association: protein-drug associations by data aggregation and curation
Measurement: association by data aggregation

Genes (7):
- CCL18 (C-C motif chemokine ligand 18)
- CLK2 (CDC like kinase 2)
- PRKD3 (protein kinase D3)
- CLK4 (CDC like kinase 4)
- TDP1 (tyrosyl-DNA phosphodiesterase 1)
- HSD17B10 (hydroxysteroid 17-beta dehydrogenase 10)
- VDR (vitamin D receptor)

Gene list: GATIFLOXACIN ANHYDROUS
Link: https://dgidb.org/results?searchType=drug&searchTerms=GATIFLOXACIN ANHYDROUS
